GO term: poly(G) binding
Species: Sus scrofa
Database: Gene Ontology annotations
Description: Binding to a sequence of guanine residues in an RNA molecule.
Identifier: GO:0034046
Synonyms: poly(G) binding, within an RNA molecule; poly(rG) binding
Parent terms: is a poly-purine tract binding
Aspect: molecular function
Evidence codes: IEA electronic annotation

Genes annotated directly: enables, IEA (5):
- ATXN1 (ataxin 1)
- DAZAP1 (DAZ associated protein 1)
- FMR1 (Fragile X messenger ribonucleoprotein 1)
- LOC102165761 (heterogeneous nuclear ribonucleoprotein U)
- PNPT1 (polyribonucleotide nucleotidyltransferase 1)
